Organism: Homo sapiens
Source: Enrichr library BioPlex 2017
Set type: proteins that physically interact with the named protein or belong to its complex
Resource: http://bioplex.hms.harvard.edu/

Genes (12):
OSCP1, RAE1, OSTC, SLC25A24, NONO, SLC16A10, GYS1, SIRT5, WDR54, STBD1, GYG1, DACH2

Gene list: GYG2
